abnormal liver lobule morphology
Mus musculus, Mouse Genome Informatics, Mammalian Phenotype annotations of single-gene genotypes

any structural anomaly of the polygonal structure of the liver that consists of hepatocytes radiating outward from a hepatic vein

Identifier: MP:0008987
Synonyms: abnormal classic lobule; abnormal classical lobule; abnormal hepatic lobule morphology
Parent terms: is a abnormal liver parenchyma morphology
Child terms with annotated genes: abnormal hepatocyte morphology (151); abnormal liver perisinusoidal space morphology (5); abnormal liver sinusoid morphology (78); abnormal bile canaliculus morphology (5)

Genes whose perturbation gives this phenotype (7):
- Cyp19a1 (cytochrome P450, family 19, subfamily a, polypeptide 1): Cyp19a1<tm1Toda>/Cyp19a1<tm1Toda> PMID:10862797
- Fah (fumarylacetoacetate hydrolase): Fah<tm1Mgo>/Fah<tm1Mgo> PMID:7545495
- Igf2bp1 (insulin-like growth factor 2 mRNA binding protein 1): Igf2bp1<Gt(OST33739)Lex>/Igf2bp1<Gt(OST33739)Lex> PMID:15121863
- Mpv17 (MpV17 mitochondrial inner membrane protein): Mpv17/Mpv17 PMID:18818194
- Pierce1 (piercer of microtubule wall 1): Pierce1<Gt(OST3440)Lex>/Pierce1<Gt(OST3440)Lex> PMID:27305836
- Sox17 (SRY (sex determining region Y)-box 17): Sox17<tm1Ysk>/Sox17<+> PMID:23293295
- Timp3 (tissue inhibitor of metalloproteinase 3): Timp3<tm1Rkho>/Timp3<tm1Rkho> PMID:15322543

Further genes annotated to more specific terms (206):
Atp11a, Gpam, Npc1, Ercc4, Gnmt, Slc27a5, Pemt, Fech, Xpnpep1, Csf1, Adcy9, Ahr, Vti1b, Alms1, Slc20a1, Ncor1, Pparg, Ngfr, Ehbp1l1, Mst1, Mtf1, Acox1, Mfsd1, Slc22a5, Rb1cc1,
Pmm2, Hadha, Hhex, Coro1c, Ttc7, Atg5, Nos3, Tlr2, Med1, Crp, Myh10, Golga2, Hnf1a, Sirt7, Rtn4rl1, Raf1, Twist2, Agl, Sod2, Them4, Dguok, Egfr, Mybphl, Akt1, Kmt2b,
Phip, Rpgrip1l, Man2c1, Brd2, Krt18, Jak1, Fut8, Naglu, Foxm1, Entpd5, Arg1, Jarid2, Actn4, Glmp, Pctp, Trim37, Abl1, Rgn, Fas, Pdss2, Gba1, Foxo6, Esrp2, Tk2, Colgalt1,
Myb, Tab2, Pex11a, Slc13a5, Lipa, Ppara, Ercc1, Ltap1, Gfer, Foxp3, Sh3pxd2a, Acad8, Cthrc1, Met, Sik3, Ercc5, Abcg2, Birc6, Clca2, Adam29, Slc25a17, Lif, Cluh, Ikbkb, Atp7b,
Pitpna, Hexa, Pptc7, Mrs2, Pros1, Lgals3, Mir122, Cyp11a1, Uaca, Ada, Manba, Cln3, Zdhhc13, Ncoa6, Jun, Ctbs, Mmut, Grn, Acbd5, Spta1, Cebpa, Rb1, Pkd1, Bin3, Gstz1,
Hjv, Rfx5, Abcb11, Nr1h4, Mdk, Exoc3l2, Lrp1, Setd5, Creld2, Tysnd1, Hspg2, Dbn1, Bpnt1, Fasl, Prrc2b, Hexb, Gtf2ird1, Cdkn1b, Neu1, Abcb4, Gas2l2, Zmynd11, Smg9, Tcra-J, G6pc1,
H13, Cftr, Cblif, Rela, Map2k4, Man2b1, Sucla2, Hint2, Ghitm, Psap, Slc30a10, Tcf7l2, Gsk3b, Capza2, Cfap53, Scp2, Serac1, Cyp2e1, Mad2l1bp, Atf4, Abcb10, Hmgcl, Cbs, Arsg, Skp2,
Bcs1l, Golm1, Nos1, Prkag1, Tlr4, Rundc1, Hgsnat, Pthlh, Ccr1, Hgf, Ptcd1, Glb1, Acvrl1, Krt8, Wasf1, Iqgap2, Kifbp, Mrps12, Rps6, Amfr, Sesn2, Fan1, Hr, Ccr5, Sidt2,
Ssr2, Nxn, Cp, Brd4, Vps54, Pygl
